Gene set: superficial stratum of PSPa
Species: Mus musculus (genes given as human orthologs)
Database: Harmonizome dataset Allen Brain Atlas Adult Mouse Brain Tissue Gene Expression Profiles
Set type: tissue
Association: gene-tissue associations by differential expression of gene across tissues
Measurement: gene expression by in situ hybridization

High expression (529):
VMO1, VASH2, RASL12, OR10V1, TOPBP1, CLDND2, LRAT, PMCH, RNF151, RBBP9, GPR33, BORA, GLI3, IGHMBP2, BPGM, BLOC1S3, MFSD1, ZSCAN12, TPGS1, RETREG1, LMBR1, TOP1MT, ACTBL2, DPT, DYNLT1,
GARRE1, RALGDS, GLYAT, POLR3D, UBE3D, JAG1, PGAP1, DPAGT1, ZXDC, PARP3, CLDN4, MGAM, ADAD2, DNAL1, ASF1A, ICE2, PDCD11, TSPAN2, SLC22A15, TEX56P, KLHDC9, TMEM167B, RFX4, FBXW10, CHST3,
C6orf15, XIRP2, CEACAM1, TACC3, MED29, AZI2, CSRP1, CENPL, CDC42EP2, RAI1, ZNF316, HSDL1, C11orf52, ERGIC2, ZNF416, HCRT, DMBX1, PLEKHA3, NFKBIZ, SGCG, CERS4, PRSS46P, PDZD7, ASPA, FLJ22184,
ABCA9, ADAMTS13, BHLHA15, RAB31, MYL6B, TECTA, ADRA2A, SRPK1, CNOT10, RNASEH2C, GOLGA7, APOA1, GPR107, NENF, SLPI, MVK, ARMCX3, ZNF787, ABRACL, TCF21, DNAJB8, GRN, GABRP, EIF4A2, IFFO2,
TEPSIN, TAS2R16, LENG1, ZFP92, TRIM26, HHIPL1, CD5, TMC2, ARV1, TOR1AIP2, PAFAH2, SLC10A1, NEMP1, TMCO6, HOXC11, MAB21L3, TCERG1L, RSL24D1, BPIFB4, IRF6, PIK3R2, AKT1S1, AMTN, AZGP1, SLC24A1,
OTUD7B, STX2, ICAM4, F2RL1, CLCA2, RBPJ, CPVL, TMEM179, SPATA9, ZCRB1, LCN2, CD200R1, MRM2, GCGR, FGFBP3, SEMA4D, FCRL5, MAGEA10, JARID2, POLD1, MYBPH, RTKN2, PAF1, LCK, CWC15,
IL12B, MTERF1, CLRN1, GARIN1B, CABP2, SIMC1, CDH23, ITPRIPL1, SFTPD, CARF, TENT5A, IFRD2, NGRN, PDIA6, CDC27, TBC1D32, UCKL1, SKIC3, RNASE13, TMEM217, RIOK2, HHAT, TLR6, AREG, CAVIN3,
LYSET, S100G, ALG5, ASPN, SKA2, IGF2, SAP18, SKAP1, AGMAT, RFC5, SLC44A1, PQBP1, TSGA10IP, MAGT1, PWWP2B, CHODL, CDK15, AQP7, LHFPL4, FAABTP, SLC67A2, CCDC178, ARHGAP45, DRC4, L3MBTL1,
RBM18, CCNB3, SPIRE2, DCAF17, NANOS1, OTOP3, BRWD3, NPM2, TMEM59L, RNF24, COX7A2L, LDOC1, ZNF507, HYCC1, CRIP1, MMP2, LAP3, KCNJ16, PKD2, DAAM1, CENPC, KLHL25, THBS2, IL7R, BUD23,
ANKRD42, CABYR, REM2, KRT14, MCM9, STAT4, BMP2K, MRTO4, C3orf70, THEM5, CCDC42, BFSP2, CBR1, TNFRSF14, RNF122, MPHOSPH9, FGD4, DACH2, DUSP23, STYXL1, DDRGK1, OR1Q1, OPALIN, LYZL4, CCP110,
LMO1, WNT3A, NPC2, SNCAIP, SLC15A2, N4BP2L1, SET, TPRG1L, TNFRSF17, HSD3B2, CBY2, AGO1, SLC29A3, TMEM248, ANKRD11, CXCL17, FFAR3, PLEC, C6orf120, PTPN23, ZMAT5, CLEC4M, NPHP1, RANBP17, FBXL21P,
MPG, NOP14, LBH, MOB1A, GRAP, SOX10, WRAP73, NEUROG1, MLEC, RHEBL1, ZSCAN22, TBX2, AMACR, ASCL1, TNRC6A, SGCA, SPATA6, PTP4A1, AP4B1, NOXA1, TRIM59, FLNC, COL9A2, RAD51, MET,
UBE4A, ENPP6, GALK1, IAPP, NME1, CCDC93, DUSP19, GAREM2, BRD3, HOOK2, PADI4, LRRN4CL, NUDT1, KLK9, PAPSS1, C1orf174, GSN, PRCC, XPA, TRHR, CMTM7, TOP3A, MYLK, FBXL4, SCARA5,
PPP1R14A, CNBD2, ARAF, ABCC12, TSR2, EPPIN-WFDC6, CCDC70, OTOA, PGLYRP1, TRH, SCP2D1, CCR10, XKR6, PNPLA1, ARHGAP24, NPAS3, RDH12, TMEM26, TP63, TOP1, ECHDC1, ZNF43, PCDHB3, ST6GALNAC1, ITIH1,
RPF2, IFT140, DCXR, SLC51A, BPI, SYK, ZCCHC9, QPCT, LMBRD1, INTS9, DPH2, ABCC8, CREB3, TNF, AUNIP, KDELR2, CFAP276, CD2BP2, SLC22A24, KLHL31, ALDH3B1, ARHGEF18, TPPP, UCN3, USP44,
SMURF1, ZNF839, ZCCHC4, APLF, OCRL, RPS21, WDR31, SPATS1, STAR, PACRG, MYBL1, PCDH11X, MUC13, RAB7B, PHKA1, TSLP, TMC3, UGDH, MME, MFNG, KDM4D, PHF8, CYP11A1, CDX1, MARVELD2,
POLE3, SLC25A38, FEZF1, SACK1G, TMBIM6, HBS1L, PGAP4, GTSF1, MRPL12, RSBN1, SCN5A, ANKRD61, DENND1B, PIK3C2A, DDX39B, LUC7L, IGFBP1, SMIM23, SLC28A3, RITA1, TBL3, LAMB3, DDX27, UMOD, WFDC5,
SDHAF2, ATXN7L2, LMBR1L, ABRA, DENND4A, WEE2, ERP44, WIPI1, ZFYVE1, GAST, PTX3, TXNDC8, RUBCN, GPHB5, TACR3, IL2RG, PAN3, SYT15, GADL1, P2RX1, ZNF276, ISCA1, GFY, COX7A2, RSPH4A,
CCKAR, TPPP3, CD8B, TFAP2E, MACROD1, FAM221A, TRIM50, EAF2, MACROH2A1, CNPY3, ZNF710, TMEM243, KATNIP, CLMP, FMC1, CYB561A3, DHX57, RRS1, RP9, MRI1, EIF3M, NADSYN1, FCGR2A, RAP1GAP2, DNASE1L2,
VCL, MIS12, FMO2, PTF1A, CBX4, SEMA3D, SOX21, LPCAT1, LGALS2, CPA2, TSKS, TXNDC5, GALR1, UNC45B, ZNF408, CHAF1A, SPTY2D1, AGO2, PLP2, OLIG1, GNGT2, SGK2, YIPF4, DCN, FREM1,
CCR5, DDAH1, PBLD, C2CD3, GET3, ANKRD49, SYNJ1, SH3TC2, CARD11, TLX1, VKORC1L1, CENPT, TP73, ZNF250, KATNAL1, ARRDC3, SYT4, MRPL54, PUF60, RBL1, RTKN, FAT1, NOG, SLC2A5, CSE1L,
SEMA4B, CEND1, ADISSP, BPIFB3

Low expression (595):
NAF1, SLC6A2, TSPYL5, NT5C2, PTGER3, TDO2, CHST14, MKKS, GDF10, HIPK3, NEB, DNASE1L1, ZFP3, DDX20, ABCG8, PIERCE1, PEX26, ETFB, DNAAF6, DAO, PLAC8L1, RNF222, AKNAD1, GIPR, RALGAPB,
CCDC71L, VPS36, IL1R2, CATSPERD, KIF21B, SLC25A21, RTN4IP1, EXOC4, SLC22A16, SPOPL, LTC4S, GARIN5A, GFRAL, YEATS4, FIBCD1, KHSRP, MCM6, TBC1D8B, MXD1, LGALS3, CLEC18B, NMNAT1, CSPP1, PHF7, ACTL9,
FBXL17, FPGT, ANGPTL4, GREB1L, DRC11, ING5, IL2RA, BIN3, LRP2, LEP, ZFP2, KBTBD2, GNG10, MPP7, GTSF1L, DENND3, DDX49, UBQLN3, LEMD3, CFAP97, POLL, LAPTM4B, C12orf60, HAO2, CSTF1,
SCGB3A2, CFLAR, CCDC138, MLIP, ERICH3, OVGP1, OR3A3, SLC7A7, TRIM8, B3GNT7, NDUFAF2, OMD, PCDHA2, FREM2, KSR1, ATF6, CTLA4, SLC25A44, CEP20, VIT, DDX19A, MYOF, CCNG2, EXOC5, ZNF780B,
TAMM41, NPVF, AMPD1, MRPL11, WASF1, LDLRAD3, FUT4, HAT1, PGC, GRK4, CYP2C18, CEL, GOLPH3, RBM15, NUS1, ZNF519, ARHGEF28, ABHD17A, ZNF180, FSCN3, LAYN, IFNE, CLEC5A, MITF, USP43,
IGF2R, FBXO27, PFDN4, ATP10A, METAP1, ZNF275, TSACC, SUDS3, MFSD12, GAS2L1, SKA1, NSD3, PRDM5, PRSS21, GRB14, SEMA3G, JHY, CASP2, ING3, RLN1, C12orf71, MAP2K2, CD14, UMODL1, ZNF18,
SELENOI, KCNQ4, CLYBL, RASA2, TRIO, SLC16A5, OSGEPL1, PEX11B, MAN1C1, CLEC16A, IRF4, ING2, DUSP4, KCTD14, MINPP1, FUT2, GRM6, LYAR, HOXD13, CHM, C5orf63, SNN, MOB3A, THAP7, CEP128,
TUBGCP4, TAF11, ZNF277, RFX6, SPEN, FTH1, B3GALT1, COA4, CCL3L3, FAM185A, SMAGP, CORO2B, PPIL6, RAB12, USP53, HELZ, CYB5R4, DRC10, JAGN1, MEOX1, TBL1X, CXCR4, WIZ, PJVK, ZNF652,
PBXIP1, RHOBTB2, SLC35E3, CFAP251, NUP133, CD34, INCENP, GZMA, NCF4, PRR9, MYO5C, UBE2U, GATC, INSC, PPP1R3B, SHLD1, SLC7A8, METTL3, COL5A3, DIO2, FMO4, GPAM, DHPS, TMEM44, COL27A1,
ANKEF1, RNF217, FSIP2, RCOR2, SEPTIN5, NUP153, PORCN, TMEM150C, ABCC1, TAPT1, RNF144A, ABHD6, WSCD2, PDAP1, RAPGEF4, SOWAHB, NAA50, TGM6, RHPN1, GLT1D1, OGG1, LAMTOR3, CCDC97, PBX2, USP36,
MTMR3, C1RL, C12orf56, FUNDC1, MLF1, MAP3K8, GASK1B, CCNJ, RBMX, GSPT1, EGR2, SPPL2C, DPPA2, PSMD5, NOL4, SLC25A40, SPSB1, LNX1, TET2, CHERP, CYP24A1, ZIC2, MRPL40, HPS4, UTP3,
MBD2, TPRG1, LRRC73, TESK1, GABRA6, CSNK1A1, CD300LF, SERAC1, LY6G5C, ATXN7L1, USP35, TG, KATNB1, TNFAIP8, PABPC5, DTWD1, PARP16, ADGRG4, NKPD1, ARK2N, ZBTB10, PYCR1, GID4, UAP1L1, PRDM10,
KRT84, PAK1IP1, DCDC1, DBT, NLN, DNAH11, TDRD1, SNRPD3, UCHL5, WNT7A, CFP, TFAP2B, CGGBP1, CFL1, ARAP2, MAP3K19, BRD7, SLC15A3, STYXL2, ARHGAP32, HSPB6, RALGPS1, MNT, KCP, EEF1D,
TMEM256, FOXF2, NCBP2, SMPDL3B, NAT8B, NANOS2, CDKL4, DOCK5, SOCS3, CCAR1, PIH1D1, SUSD4, RILPL2, SUOX, IQCK, PPP1R13B, NCF1, PDCD1LG2, BLZF1, DNTTIP2, MAP4K1, COL5A1, ELOC, KANSL1L, AARD,
TRUB1, FOXD1, CSNK2A2, MAGEA11, RAD18, MARCHF11, RNFT2, GATA4, PRPH2, MEGF9, VPS13B, LRRFIP1, FHIP1A, ZNF473, DHX35, IKZF4, AK9, ADNP, SMCO2, HOXA6, HEATR5A, ROCK1, H1-0, MYO9B, RNF41,
FSHR, PLAA, RNF216, COG5, SS18, INIP, CD72, OR52B2, STOM, DIP2C, APOL6, DHX32, CHMP2B, TVP23A, C20orf173, C18orf54, IQCF5, TERF2, RTP1, BMAL1, SF3A3, MSANTD1, NAT2, STX11, KDM5C,
EFHC1, RHOF, TBX22, METTL18, TATDN3, OTOG, PEX11A, PIK3C3, PRSS37, AKR7A2, FBXW9, KRT80, NLRP2, C5AR2, RAG2, SMOC2, SMAD1, RBFOX2, STK36, LY6G5B, PRDM16, LAMA3, LOC100506944, PCGF3, CCDC90B,
EMC2, ASPM, ENC1, MEI4, ASB11, CRNKL1, OR1S1, TPP2, TTPA, DGKD, CEBPG, SLC38A12, EHMT1, BMPR1A, NAV1, ACBD4, NACC1, PLK5, SETDB1, UPF3A, PRPSAP1, OSBPL1A, ATG16L1, FCER1A, KIRREL2,
LRRC59, RIPK2, OSM, RBBP5, ABL1, PTK7, DGUOK, GPATCH8, TMEM154, FAM8A1, RBBP4, LGR4, CA13, MSL2, CLCN1, MYOM2, HAPLN1, DIDO1, NUFIP1, HOXA7, RB1CC1, C1QTNF9B, SYNE2, MIEF1, PSMC2,
LRRC52, RNF19B, PRPF38B, CENPO, DAPL1, PMPCA, PPP1R2, ST6GALNAC2, CENPU, INTU, SALL4, MTHFS, ACSS1, POLR2A, RAB23, PUS7L, CD207, ZCCHC17, KL, NAA15, ZNF827, SNRNP200, SPECC1L, GFOD1, ERCC6L,
ZCWPW1, PCLAF, PPP1R3D, VPS26B, GPR87, RAB7A, OMP, TRIM10, TOMM22, MGAT3, KLHL34, TEX13A, MRPS25, LRCH1, CTDP1, EFCAB6, ZNF382, ATP6AP2, ESPNL, PIK3CB, BEST2, DPP8, TM2D2, CLDN17, MRPL17,
MED10, GK, CIBAR1, UQCR11, TRMT44, BRD10, CLEC11A, PGK2, OR13J1, PSME3, BUD13, XKR8, MAP3K21, CCR8, LOC100132146, DNAI2, TMEM160, APOL2, CREB1, MSRB3, THRB, CEP126, CADM2, ARMC10, PSMD12,
AHDC1, GLT8D2, ZC4H2, SHBG, CCBE1, CRACR2B, PCDHGA1, TMEM135, NEURL1, PDLIM4, CXXC1, STRIP2, PRRG1, EIF3K, HOXC5, INSM2, KLRB1, SNX17, KYAT3, ADGRA2, CIMAP1A, FAM91A1, PLSCR4, PLPPR4, RP2,
LOC102723903, HMGXB4, SLC25A36, FARP1, HTRA3, INTS11, POP5, ASCC1, SLC35D1, CATSPERB, SAXO2, UBE2L6, SCML4, SGPL1, LRRIQ1, TAF5L, TRMT61A, EIF4E, BCL2A1, SESTD1
